Organism: Homo sapiens
Source: GTRD 20.06 (part 2 of 9)
Method: at least one ChIP-seq meta-cluster of the factor in the promoter, -1000 to +100 bp from the transcription start site

Bound genes, continued:
APEH, APEX1, APEX2, APH1A, APH1B, API5, APIP, APLF, APLNR, APLP1, APLP2, APMAP, APOA1, APOA5, APOB, APOBEC3B, APOBEC3C, APOBEC3D, APOBEC3F, APOBEC3G, APOBR, APOC1, APOC1P1, APOC3, APOE,
APOL1, APOL2, APOL3, APOL4, APOLD1, APOLTP, APOM, APOO, APOOL, APP, APP-DT, APPBP2, APPL1, APPL2, APRG1, APRT, APTR, APTX, AQP1, AQP10, AQP11, AQP3, AQP4, AQP5, AQP5-AS1,
AQP6, AQP7, AQP8, AQR, AR, ARAF, ARAP1, ARAP2, ARAP3, ARB2A, ARC, ARCN1, AREG, AREL1, ARF1, ARF3, ARF4, ARF5, ARF6, ARFGAP1, ARFGAP2, ARFGAP3, ARFGEF1, ARFGEF1-DT, ARFGEF2,
ARFGEF3, ARFIP1, ARFIP2, ARFRP1, ARG1, ARG2, ARGLU1, ARHGAP1, ARHGAP10, ARHGAP11A, ARHGAP11B-DT, ARHGAP12, ARHGAP15, ARHGAP17, ARHGAP18, ARHGAP19, ARHGAP19-SLIT1, ARHGAP20, ARHGAP21, ARHGAP22, ARHGAP23, ARHGAP24, ARHGAP25, ARHGAP26, ARHGAP26-AS1,
ARHGAP27, ARHGAP27P1-BPTFP1-KPNA2P3, ARHGAP28, ARHGAP29, ARHGAP29-AS1, ARHGAP31, ARHGAP31-AS1, ARHGAP32, ARHGAP33, ARHGAP35, ARHGAP4, ARHGAP40, ARHGAP42, ARHGAP42-AS1, ARHGAP44, ARHGAP45, ARHGAP5, ARHGAP6, ARHGAP8, ARHGAP9, ARHGDIA, ARHGDIG, ARHGEF1, ARHGEF10, ARHGEF10L,
ARHGEF11, ARHGEF12, ARHGEF15, ARHGEF16, ARHGEF17, ARHGEF17-AS1, ARHGEF18, ARHGEF19, ARHGEF2, ARHGEF2-AS2, ARHGEF25, ARHGEF26, ARHGEF26-AS1, ARHGEF28, ARHGEF3, ARHGEF37, ARHGEF38, ARHGEF39, ARHGEF4, ARHGEF4-AS1, ARHGEF40, ARHGEF6, ARHGEF7, ARHGEF7-AS2, ARHGEF9,
ARID1A, ARID1B, ARID2, ARID3A, ARID3B, ARID3C, ARID4A, ARID4B, ARID5A, ARID5B, ARIH1, ARIH2, ARIH2OS, ARK2C, ARK2N, ARL1, ARL10, ARL11, ARL13B, ARL14EP, ARL15, ARL16, ARL2, ARL2-SNX15, ARL2BP,
ARL3, ARL4A, ARL4C, ARL4D, ARL5A, ARL5AP3, ARL5B, ARL5C, ARL6, ARL6IP1, ARL6IP4, ARL6IP5, ARL6IP6, ARL8A, ARL8B, ARL8BP1, ARLN, ARMC10, ARMC12, ARMC2, ARMC3, ARMC5, ARMC6, ARMC7, ARMC8,
ARMC9, ARMCX1, ARMCX3, ARMCX4, ARMCX5, ARMCX5-GPRASP2, ARMCX6, ARMH1, ARMH3, ARMH4, ARNT, ARNT2, ARNT2-DT, ARPC1A, ARPC1B, ARPC2, ARPC3, ARPC4, ARPC4-TTLL3, ARPC5, ARPC5L, ARPIN, ARPIN-AP3S2, ARPP19, ARPP21,
ARRB1, ARRB2, ARRDC1, ARRDC1-AS1, ARRDC2, ARRDC3, ARRDC3-AS1, ARRDC4, ARSA, ARSD, ARSG, ARSJ, ARSK, ARSL, ART1, ART4, ART5, ARTN, ARV1, ARVCF, ARX, AS3MT, ASAH1, ASAH2B, ASAP1,
ASAP2, ASAP3, ASB1, ASB10, ASB13, ASB16-AS1, ASB18, ASB6, ASB7, ASB8, ASB9, ASCC1, ASCC2, ASCC3, ASCL1, ASCL2, ASCL3, ASCL5, ASF1A, ASF1B, ASGR1, ASGR2, ASH1L, ASH2L, ASIC1,
ASIC2, ASIC3, ASIC4, ASL, ASNS, ASNSD1, ASPA, ASPDH, ASPG, ASPH, ASPHD1, ASPHD2, ASPM, ASPNAT, ASPSCR1, ASRGL1, ASS1, ASS1P3, ASS1P7, ASTE1, ASTILCS, ASTL, ASTN1, ASTN2, ASXL1,
ASXL2, ASXL3, ASZ1, ATAD1, ATAD2, ATAD2B, ATAD3A, ATAD3B, ATAD5, ATAT1, ATCAY, ATE1, ATF1, ATF2, ATF3, ATF4, ATF5, ATF6, ATF6-DT, ATF6B, ATF7, ATF7-NPFF, ATF7IP, ATF7IP2, ATG10,
ATG101, ATG12, ATG13, ATG14, ATG16L1, ATG16L2, ATG2A, ATG2B, ATG3, ATG4A, ATG4B, ATG4C, ATG4D, ATG5, ATG7, ATG9A, ATG9B, ATIC, ATL1, ATL2, ATL3, ATM, ATMIN, ATN1, ATOH7,
ATOH8, ATOSA, ATOSB, ATOX1, ATP10A, ATP10D, ATP11A, ATP11B, ATP11C, ATP12A, ATP13A1, ATP13A2, ATP13A3, ATP13A4, ATP13A5, ATP1A1, ATP1A1-AS1, ATP1A2, ATP1A3, ATP1B1, ATP1B2, ATP1B3, ATP23, ATP2A1, ATP2A1-AS1,
ATP2A2, ATP2A3, ATP2B1, ATP2B1-AS1, ATP2B2, ATP2B3, ATP2B4, ATP2C1, ATP2C2, ATP4A, ATP5F1A, ATP5F1B, ATP5F1C, ATP5F1D, ATP5F1E, ATP5IF1, ATP5MC1, ATP5MC2, ATP5MC3, ATP5ME, ATP5MF, ATP5MF-PTCD1, ATP5MFP1, ATP5MG, ATP5MJ,
ATP5MK, ATP5PB, ATP5PD, ATP5PDP1, ATP5PF, ATP5PO, ATP6AP1, ATP6AP1-DT, ATP6AP2, ATP6V0A1, ATP6V0A2, ATP6V0B, ATP6V0C, ATP6V0CP3, ATP6V0D1, ATP6V0D1-DT, ATP6V0D2, ATP6V0E1, ATP6V0E2, ATP6V0E2-AS1, ATP6V1A, ATP6V1B1-AS1, ATP6V1B2, ATP6V1C1, ATP6V1C2,
ATP6V1D, ATP6V1E1, ATP6V1E2, ATP6V1F, ATP6V1FP1, ATP6V1G1, ATP6V1G2, ATP6V1G2-DDX39B, ATP6V1H, ATP7A, ATP7B, ATP8A1, ATP8A2, ATP8B1, ATP8B1-AS1, ATP8B2, ATP8B3, ATP8B4, ATP9A, ATP9B, ATPAF1, ATPAF2, ATPSCKMT, ATR, ATRAID,
ATRN, ATRNL1, ATRX, ATXN1, ATXN10, ATXN1L, ATXN2, ATXN2-AS, ATXN2L, ATXN3, ATXN7, ATXN7L1, ATXN7L2, ATXN7L3, ATXN7L3-AS1, ATXN7L3B, AUNIP, AUP1, AURKA, AURKAIP1, AURKB, AURKBP1, AURKC, AUTS2, AVEN,
AVIL, AVL9, AVP, AVPI1, AVPR1A, AVPR1B, AVPR1B-DT, AVPR2, AXDND1, AXIN1, AXIN2, AXL, AZGP1, AZGP1P1, AZGP1P2, AZI2, AZIN1, AZIN2, AZU1, B2M, B3GALNT1, B3GALNT2, B3GALT1-AS1, B3GALT4, B3GALT5,
B3GALT5-AS1, B3GALT6, B3GALT9, B3GAT1, B3GAT1-DT, B3GAT2, B3GAT3, B3GLCT, B3GNT2, B3GNT3, B3GNT4, B3GNT5, B3GNT7, B3GNT8, B4GALNT1, B4GALNT2, B4GALNT3, B4GALNT4, B4GALT1, B4GALT1-AS1, B4GALT2, B4GALT3, B4GALT4, B4GALT5, B4GALT6,
B4GALT7, B4GAT1, B4GAT1-DT, B9D1, B9D2, BAALC, BABAM1, BABAM2, BACC1, BACE1, BACE1-AS, BACE2, BACH1-IT1, BACH2, BAD, BAG1, BAG2, BAG3, BAG4, BAG5, BAG6, BAHCC1, BAHD1, BAIAP2, BAIAP2-DT,
BAIAP2L1, BAIAP2L2, BAIAP3, BAK1, BAMBI, BANF1, BANF2, BANP, BAP1, BARD1, BARHL1, BARX1, BARX1-DT, BARX2, BASP1, BASP1-AS1, BATF, BATF2, BATF3, BAX, BAZ1A, BAZ1A-AS1, BAZ1B, BAZ2A, BAZ2B,
BAZ2B-AS1, BBC3, BBIP1, BBLN, BBOF1, BBOX1, BBS1, BBS10, BBS12, BBS2, BBS4, BBS5, BBS7, BBS7-DT, BBS9, BBX, BCAM, BCAN, BCAN-AS2, BCAP29, BCAP31, BCAR1, BCAR3, BCAS1, BCAS2,
BCAS3, BCAS4, BCAT1, BCAT2, BCCIP, BCDIN3D, BCDIN3D-AS1, BCKDHA, BCKDHB, BCKDK, BCL10, BCL11A, BCL11B, BCL2, BCL2L1, BCL2L10, BCL2L11, BCL2L12, BCL2L13, BCL2L14, BCL2L2, BCL2L2-PABPN1, BCL3, BCL6, BCL6B,
BCL7A, BCL7B, BCL7C, BCL9, BCL9L, BCLAF1, BCO2, BCOR, BCORL1, BCORP1, BCR, BCRP2, BCRP3, BCRP7, BCRP8, BCS1L, BCYRN1, BDH1, BDKRB1, BDKRB2, BDNF, BDNF-AS, BDP1, BEAN1, BEAN1-AS1,
BECN1, BEGAIN, BEND3, BEND4, BEND5, BEND6, BEND7, BEST1, BEST3, BET1, BET1L, BEX2, BEX3, BEX4, BFAR, BFSP1, BFSP2, BFSP2-AS1, BGN, BHLHA15, BHLHA9, BHLHE22-AS1, BHLHE40, BHLHE40-AS1, BHLHE41,
BHMT, BHMT2, BICC1, BICD1, BICD1-AS1, BICD2, BICDL1, BICDL2, BICRA, BICRA-AS2, BICRAL, BID, BIK, BIN1, BIN2, BIN3, BIRC2, BIRC3, BIRC5, BIRC6, BIRC7, BISPR, BIVM, BIVM-ERCC5, BKGD,
BLACAT1, BLACE, BLCAP, BLM, BLMH, BLNK, BLOC1S1, BLOC1S2, BLOC1S3, BLOC1S5, BLOC1S5-TXNDC5, BLOC1S6, BLTP1, BLTP2, BLTP3A, BLTP3B, BLTP3B-DT, BLVRA, BLVRB, BLZF1, BMAL1, BMAL2, BMERB1, BMF, BMI1,
BMI1P1, BMP1, BMP2, BMP2K, BMP2K-DT, BMP3, BMP4, BMP6, BMP7, BMP8A, BMP8B, BMPER, BMPR1A, BMPR1B, BMPR2, BMS1, BMS1P4, BMS1P4-AGAP5, BNC1, BNC2, BNIP1, BNIP2, BNIP3, BNIP3L, BOC,
BOD1, BOD1L1, BOK, BOLA1, BOLA2P2, BOLA3, BOLA3-DT, BOLA3P4, BOLL, BOP1, BORA, BORCS5, BORCS6, BORCS7, BORCS8, BPGM, BPHL, BPIFA2, BPIFA3, BPIFA4P, BPIFB4, BPNT1, BPNT2, BPTF, BRAF,
BRAP, BRAT1, BRCA1, BRCA2, BRCC3, BRD1, BRD10, BRD2, BRD3, BRD3OS, BRD4, BRD7, BRD8, BRD9, BRD9P1, BRF1, BRF2, BRI3, BRI3BP, BRICD5, BRINP1, BRINP2, BRINP3, BRINP3-DT, BRIP1,
BRIX1, BRK1, BRME1, BRMS1, BRMS1L, BROX, BRPF1, BRPF3, BRSK1, BRSK2, BRWD1, BRWD3, BSCL2, BSDC1, BSG, BSN, BSN-DT, BSPRY, BST2, BTAF1, BTBD1, BTBD10, BTBD18, BTBD19, BTBD2,
BTBD3, BTBD6, BTBD7, BTBD8, BTBD9, BTC, BTD, BTF3, BTF3L4, BTG1, BTG2, BTG2-DT, BTG3, BTG3-AS1, BTG4, BTK, BTN2A2, BTN2A3P, BTN3A1, BTN3A2, BTNL12P, BTNL8, BTNL9, BTRC, BUB1,
BUB1B, BUB3, BUD13, BUD13-DT, BUD23, BUD31, BX255925.1, BX284668.6, BX323046.1, BX470209.1, BX539320.1, BX640515.1, BYSL, BZW1, BZW1-AS1, BZW2, C10orf143, C10orf53, C10orf67, C10orf67-AS1, C10orf71, C10orf88, C10orf88B, C10orf90, C10orf95-AS1,
C11orf21, C11orf24, C11orf42, C11orf52, C11orf58, C11orf65, C11orf68, C11orf71, C11orf91, C11orf96, C11orf97, C11orf98, C11orf98P3, C12orf42, C12orf42-AS1, C12orf43, C12orf56, C12orf57, C12orf60, C12orf75, C12orf76, C14orf119, C14orf132, C14orf180, C14orf39,
C14orf93, C15orf32, C15orf40, C15orf61, C15orf62, C16orf46, C16orf86, C16orf89, C16orf95, C16orf95-DT, C17orf100, C17orf107, C17orf113, C17orf114, C17orf58, C17orf67, C17orf75, C17orf78, C18orf32, C18orf54, C18orf63, C19orf12, C19orf25, C19orf38, C19orf44,
C19orf47, C19orf48P, C19orf53, C19orf67, C19orf73, C19orf81, C19orf84, C19orf85, C1D, C1GALT1, C1GALT1C1, C1GALT1C1L, C1GALT1P3, C1orf105, C1orf122, C1orf159, C1orf167, C1orf167-AS1, C1orf174, C1orf198, C1orf21, C1orf21-DT, C1orf210, C1orf216, C1orf220,
C1orf35, C1orf50, C1orf52, C1orf53, C1orf54, C1orf56, C1orf74, C1orf94, C1QBP, C1QL1, C1QL2, C1QL3, C1QL4, C1QTNF1, C1QTNF1-AS1, C1QTNF12, C1QTNF2, C1QTNF4, C1QTNF5, C1QTNF6, C1QTNF9, C1QTNF9B, C1RL, C1RL-AS1, C1S,
C2, C20orf141, C20orf144, C20orf203, C20orf204, C20orf96, C21orf58, C21orf91, C22orf15, C22orf23, C22orf39, C22orf46P, C2CD2, C2CD2L, C2CD3, C2CD4A, C2CD4B, C2CD4C, C2CD5, C2orf15, C2orf42, C2orf48, C2orf68, C2orf69, C2orf72,
C2orf76, C2orf78, C2orf80, C2orf92, C3, C3orf18, C3orf38, C3orf52, C3orf62, C3orf70, C3orf80, C3orf85, C3orf86P, C4BPB, C4orf33, C4orf36, C4orf46, C5, C5AR1, C5AR2, C5orf15, C5orf22, C5orf24, C5orf34, C5orf47,
C5orf52, C5orf58, C5orf63, C6orf120, C6orf132, C6orf136, C6orf141, C6orf47, C6orf52, C6orf58, C6orf62, C7, C7orf25, C7orf57, C8G, C8orf33, C8orf34, C8orf34-AS1, C8orf44, C8orf58, C8orf76, C8orf82, C8orf88, C9, C9orf152,
C9orf163, C9orf40, C9orf43, C9orf50, C9orf72, C9orf78, C9orf85, CA1, CA10, CA11, CA12, CA13, CA14, CA2, CA3, CA5A, CA5B, CA5BP1, CA7, CA8, CA9, CAAP1, CAB39, CAB39L, CAB39P1,
CABCOCO1, CABIN1, CABLES1, CABLES2, CABP1, CABP1-DT, CABP2, CABP4, CABP5, CABP7, CABP7-DT, CABYR, CACFD1, CACHD1, CACNA1A, CACNA1B, CACNA1B-AS2, CACNA1D, CACNA1E, CACNA1G, CACNA1G-AS1, CACNA1H, CACNA2D1, CACNA2D2, CACNA2D3,
CACNA2D4, CACNB1, CACNB2, CACNB3, CACNB4, CACNG2, CACNG5, CACNG6, CACNG7, CACNG8, CACTIN, CACTIN-AS1, CACUL1, CACYBP, CAD, CADM1, CADM2, CADM3, CADM4, CADPS, CADPS2, CAGE1, CALB1, CALB2, CALCB,
CALCOCO1, CALCOCO2, CALCR, CALCRL, CALD1, CALHM6, CALM1, CALM2, CALM3, CALML3, CALML4, CALML6, CALN1, CALR, CALR3, CALU, CALY, CAMK1, CAMK1D, CAMK2B, CAMK2D, CAMK2G, CAMK2N1, CAMK2N2, CAMK4,
CAMKK1, CAMKK2, CAMKMT, CAMKV, CAMLG, CAMP, CAMSAP1, CAMSAP2, CAMSAP3, CAMTA1, CAMTA2, CAND1, CAND2, CANT1, CANX, CAP1, CAP1P1, CAP1P2, CAP2, CAP2P1, CAPG, CAPN1, CAPN1-AS1, CAPN10, CAPN10-DT,
CAPN11, CAPN12, CAPN14, CAPN15, CAPN2, CAPN3, CAPN5, CAPN7, CAPN8, CAPN9, CAPNS1, CAPRIN1, CAPRIN2, CAPS2, CAPZA1, CAPZA2, CAPZB, CARD10, CARD11, CARD14, CARD19, CARD6, CARD8, CARD9, CARF,
CARHSP1, CARHSP1-DT, CARM1, CARMIL1, CARMIL2, CARMIL3, CARNMT1, CARNS1, CARS1, CARS2, CARTPT, CASC11, CASC2, CASC3, CASD1, CASK, CASKIN1, CASKIN2, CASP10, CASP14, CASP2, CASP3, CASP4, CASP4LP, CASP6,
CASP7, CASP8, CASP8AP2, CASP9, CASR, CAST, CASTOR1, CASTOR2, CASTOR3P, CASZ1, CAT, CATIP, CATIP-AS1, CATSPER1, CATSPER2, CATSPER2P1, CATSPER3, CATSPER4, CATSPERD, CATSPERE, CATSPERG, CATSPERQ, CATSPERT, CATSPERZ, CAV1,
CAV2, CAV2-DT, CAVIN3, CBARP, CBFA2T2, CBFA2T3, CBFB, CBL, CBLB, CBLC, CBLL1, CBLL1-AS1, CBLN1, CBLN2, CBLN3, CBLN4, CBR1, CBR3, CBR3-AS1, CBR4, CBX1, CBX2, CBX3, CBX3P2, CBX4,
CBX5, CBX6, CBX7, CBX8, CBY1, CBY3, CC2D1A, CC2D1B, CC2D2A, CC2D2B, CCAR1, CCAR2, CCBE1, CCDC102A, CCDC102B, CCDC106, CCDC107, CCDC110, CCDC112, CCDC116, CCDC117, CCDC12, CCDC120, CCDC121, CCDC122,
CCDC124, CCDC125, CCDC126, CCDC127, CCDC13, CCDC13-AS1, CCDC134, CCDC136, CCDC137, CCDC137P1, CCDC138, CCDC14, CCDC140, CCDC141, CCDC142, CCDC144A, CCDC144CP, CCDC146, CCDC148, CCDC149, CCDC15, CCDC150, CCDC157, CCDC159, CCDC162P,
CCDC163, CCDC167, CCDC169, CCDC169-SOHLH2, CCDC17, CCDC170, CCDC171, CCDC174, CCDC175, CCDC177, CCDC178, CCDC18, CCDC180, CCDC181, CCDC183, CCDC184, CCDC186, CCDC187, CCDC188, CCDC191, CCDC192, CCDC194, CCDC200, CCDC22, CCDC24,
CCDC25, CCDC28A, CCDC28A-AS1, CCDC28B, CCDC3, CCDC30, CCDC32, CCDC33, CCDC34, CCDC38, CCDC39-AS1, CCDC40, CCDC42, CCDC43, CCDC47, CCDC50, CCDC51, CCDC57, CCDC59, CCDC6, CCDC60, CCDC61, CCDC62, CCDC63, CCDC66,
CCDC68, CCDC69, CCDC7, CCDC70, CCDC71, CCDC71L, CCDC74A, CCDC74B, CCDC77, CCDC78, CCDC8, CCDC82, CCDC83, CCDC85A, CCDC85C, CCDC86, CCDC87, CCDC88A, CCDC88B, CCDC88C, CCDC88C-DT, CCDC9, CCDC90B, CCDC91, CCDC92,
CCDC92B, CCDC93, CCDC97, CCDC9B, CCER1, CCER2, CCHCR1, CCKBR, CCL15, CCL2, CCL24, CCL27, CCL28, CCL3, CCL3-AS1, CCL5, CCM2, CCM2L, CCN1, CCN2, CCN3, CCN4, CCN5, CCN6, CCNA1,
CCNA2, CCNB1, CCNB1IP1, CCNB2, CCNB2P1, CCNB3, CCNC, CCND1, CCND2, CCND2-AS1, CCND3, CCNDBP1, CCNE1, CCNE2, CCNF, CCNG1, CCNG2, CCNH, CCNI, CCNI2, CCNJ, CCNJL, CCNK, CCNL1, CCNL2,
CCNO, CCNO-DT, CCNP, CCNQ, CCNT1, CCNT2, CCNY, CCNYL1, CCPG1, CCR10, CCR2, CCR3, CCR5, CCR5AS, CCR7, CCR9, CCRL2, CCS, CCSAP, CCSER1, CCSER2, CCT2, CCT3, CCT4, CCT5,
CCT6A, CCT6B, CCT6P1, CCT6P3, CCT7, CCT8, CCZ1, CCZ1B, CCZ1P1, CD101-AS1, CD109, CD109-AS1, CD151, CD164, CD164L2, CD177, CD200, CD22, CD226, CD24, CD247, CD24P5, CD27-AS1, CD274, CD276,
CD28, CD2AP, CD2BP2, CD300E, CD300LF, CD300LG, CD302, CD320, CD33, CD36, CD37, CD3D, CD4, CD40, CD44, CD44-DT, CD46, CD46P1, CD47, CD5, CD52, CD53, CD55, CD58, CD59,
CD6, CD63, CD63-AS1, CD68, CD69, CD7, CD70, CD72, CD74, CD79B, CD80, CD81, CD81-AS1, CD82, CD83, CD84, CD86, CD8A, CD8B, CD9, CD93, CD99, CD99L2, CD99P1, CDADC1,
CDAN1, CDC123, CDC14A, CDC14B, CDC16, CDC20, CDC20-DT, CDC20B, CDC20P1, CDC23, CDC25A, CDC25B, CDC25C, CDC26, CDC27, CDC34, CDC37, CDC37L1, CDC37L1-DT, CDC40, CDC42, CDC42BPA, CDC42BPB, CDC42BPG, CDC42EP1,
CDC42EP2, CDC42EP3, CDC42EP4, CDC42EP5, CDC42SE1, CDC42SE2, CDC45, CDC50A, CDC5L, CDC6, CDC7, CDC73, CDCA2, CDCA3, CDCA4, CDCA5, CDCA7, CDCA7L, CDCA7P1, CDCA8, CDCP1, CDH1, CDH13-AS2, CDH15, CDH2,
CDH20, CDH22, CDH23, CDH24, CDH26, CDH3, CDH4, CDH6, CDH7, CDHR1, CDHR2, CDHR3, CDHR5, CDIN1, CDIP1, CDIPT, CDIPTOSP, CDK1, CDK10, CDK11A, CDK11B, CDK12, CDK13, CDK14, CDK15,
CDK16, CDK17, CDK18, CDK19, CDK2, CDK20, CDK2AP1, CDK2AP2, CDK3, CDK4, CDK5, CDK5R1, CDK5RAP1, CDK5RAP2, CDK5RAP3, CDK6, CDK6-AS1, CDK7, CDK8, CDK9, CDKAL1, CDKL1, CDKL2, CDKL3, CDKL5,
CDKN1A, CDKN1B, CDKN1C, CDKN2A, CDKN2AIP, CDKN2B, CDKN2B-AS1, CDKN2C, CDKN2D, CDKN3, CDNF, CDON, CDONP1, CDPF1, CDR2, CDR2-DT, CDR2L, CDRT15P3, CDS1, CDS2, CDSN, CDT1, CDV3, CDYL, CDYL-AS1,
CDYL2, CEACAM1, CEACAM16-AS1, CEACAM18, CEACAM19, CEACAM21, CEACAM22P, CEACAM5, CEACAM7, CEBPA, CEBPA-DT, CEBPB, CEBPB-AS1, CEBPD, CEBPE, CEBPG, CEBPZ, CEBPZOS, CECR2, CELA2B, CELA3B, CELF1, CELF2, CELF3, CELF4,
CELF5, CELF6, CELSR1, CELSR2, CELSR3, CEMIP, CEMIP2, CEMP1, CENATAC, CEND1, CENPA, CENPB, CENPBD1P, CENPC, CENPE, CENPF, CENPH, CENPI, CENPK, CENPL, CENPM, CENPN, CENPO, CENPP, CENPQ,
CENPS, CENPS-CORT, CENPT, CENPU, CENPV, CENPW, CENPX, CEP104, CEP112, CEP120, CEP126, CEP128, CEP131, CEP135, CEP15, CEP152, CEP162, CEP164, CEP170, CEP170B, CEP19, CEP192, CEP20, CEP250, CEP290,
CEP295, CEP295NL, CEP350, CEP41, CEP43, CEP44, CEP55, CEP57, CEP57L1, CEP63, CEP68, CEP70, CEP72, CEP76, CEP78, CEP83, CEP83-DT, CEP85, CEP85L, CEP89, CEP95, CEP97, CEPT1, CERCAM, CERK,
CERKL, CEROX1, CERS1, CERS2, CERS3, CERS4, CERS5, CERS6, CERT1, CES1, CES2, CES3, CES4A, CES5A, CETN1, CETN2, CETN3, CETN3-AS1, CFAP100, CFAP100-DT, CFAP119, CFAP144, CFAP161, CFAP184, CFAP20,
CFAP206, CFAP20DC, CFAP210, CFAP221, CFAP251, CFAP263, CFAP276, CFAP298, CFAP298-TCP10L, CFAP299, CFAP300, CFAP36, CFAP410, CFAP418, CFAP418-AS1, CFAP43, CFAP44, CFAP45, CFAP46, CFAP52, CFAP53, CFAP54, CFAP57, CFAP58, CFAP58-DT,
CFAP61, CFAP65, CFAP65-AS1, CFAP68, CFAP69, CFAP73, CFAP74, CFAP77, CFAP90, CFAP91, CFAP92, CFAP95, CFAP95-DT, CFAP96, CFAP97, CFAP97D1, CFAP97D2, CFAP99, CFB, CFD, CFDP1, CFI, CFL1, CFL1P1, CFL2,
CFLAR, CFLAR-AS1, CFP, CFTR, CFTR-AS2, CGAS, CGB2, CGB7, CGGBP1, CGN, CGNL1, CGREF1, CGRRF1, CH25H, CHAC1, CHAC2, CHAD, CHAF1A, CHAF1B, CHAMP1, CHAT, CHCHD1, CHCHD10, CHCHD2, CHCHD2P1,
CHCHD3, CHCHD4, CHCHD5, CHCHD6, CHCHD7, CHCT1, CHD1, CHD1L, CHD2, CHD3, CHD4, CHD5, CHD6, CHD7, CHD8, CHD9, CHD9NB, CHDH, CHEK1, CHEK2, CHEK2P2, CHERP, CHFR, CHGA, CHGB,
CHI3L2, CHIC1, CHIC2, CHID1, CHILL1, CHIT1, CHKA, CHKB, CHKB-CPT1B, CHKB-DT, CHL1, CHLSN, CHM, CHML, CHMP1A, CHMP1B, CHMP1B2P, CHMP2A, CHMP2B, CHMP3, CHMP4A, CHMP4B, CHMP4C, CHMP5, CHMP6,
CHMP7, CHN1, CHN2, CHODL, CHORDC1, CHP1, CHPF, CHPF2, CHPT1, CHRAC1, CHRD, CHRDL2, CHRM1, CHRM1-AS1, CHRM3, CHRNA1, CHRNA2, CHRNA3, CHRNA4, CHRNA5, CHRNA6, CHRNA7, CHRNA9, CHRNB1, CHRNB4,
CHRND, CHRNE, CHROMR, CHST1, CHST10, CHST11, CHST12, CHST13, CHST14, CHST15, CHST2, CHST3, CHST6, CHST7, CHST8, CHST9, CHSY1, CHSY3, CHTF18, CHTF8, CHTOP, CHUK, CHURC1, CHURC1-FNTB, CIAO1,
CIAO2A, CIAO2B, CIAO3, CIAPIN1, CIART, CIB1, CIB2, CIB4, CIBAR1, CIBAR1-DT, CIC, CICP12, CIDEA, CIDEB, CIDEC, CIDECP1, CILK1, CILP, CILP2, CIMAP1B, CIMAP1C, CIMAP1D, CIMAP3, CIMIP2C, CIMIP5,
CIMIP6, CINP, CIP2A, CIPC, CIR1P1, CIRBP, CIRBP-AS1, CIROZ, CIRSR, CISD1, CISD2, CISD3, CISH, CISTR, CIT, CITED1, CITED2, CITED4, CIZ1, CKAP2, CKAP2-DT, CKAP2L, CKAP4, CKAP5, CKB,
CKLF, CKLF-CMTM1, CKM, CKMT2, CKMT2-AS1, CKS1B, CKS2, CLASP1, CLASP2, CLASRP, CLBA1, CLCA1, CLCF1, CLCN1, CLCN2, CLCN3, CLCN4, CLCN5, CLCN6, CLCN7, CLCNKA, CLCNKB, CLDN1, CLDN10-AS1, CLDN11,
CLDN12, CLDN14, CLDN14-AS1, CLDN15, CLDN16, CLDN18, CLDN19, CLDN2, CLDN23, CLDN25, CLDN3, CLDN34, CLDN4, CLDN5, CLDN6, CLDN7, CLDND1, CLDND1-AS1, CLDND2, CLEC11A, CLEC12A-AS1, CLEC14A, CLEC16A, CLEC2D, CLEC2L,
CLEC3B, CLEC4GP1, CLEC4OP, CLGN, CLHC1, CLIC1, CLIC2, CLIC3, CLIC4, CLIC5, CLIC6, CLINT1, CLIP1, CLIP2, CLIP3, CLIP4, CLK1, CLK2, CLK3, CLK4, CLMB, CLMN, CLMP, CLN3, CLN5,
CLN6, CLN8, CLN8-AS1, CLNS1A, CLOCK, CLP1, CLPB, CLPP, CLPSL1, CLPSL2, CLPTM1, CLPTM1L, CLPX, CLRN1, CLSPN, CLSTN1, CLSTN2, CLSTN3, CLTA, CLTB, CLTC, CLTCL1, CLU, CLUH, CLUHP3,
CLUL1, CLXN, CLYBL, CMAHP, CMAS, CMBL, CMC1, CMC2, CMC4, CMIP, CMKLR1, CMKLR2, CMPK1, CMPK2, CMTM1, CMTM3, CMTM4, CMTM6, CMTM7, CMTM8, CMTR1, CMTR2, CMYA5, CNBD2, CNBP,
CNDP2, CNEP1R1, CNGA1, CNGA3, CNGA4, CNGB1, CNIH1, CNIH2, CNIH3, CNIH3-AS2, CNIH4, CNKSR1, CNKSR2, CNKSR3, CNN1, CNN2, CNN3, CNNM2, CNNM3, CNNM4, CNOT1, CNOT10, CNOT11, CNOT12, CNOT2,
CNOT3, CNOT4, CNOT6, CNOT6L, CNOT7, CNOT8, CNOT9, CNP, CNPPD1, CNPY1, CNPY2, CNPY3, CNPY4, CNR1, CNR2, CNRIP1, CNST, CNTD1, CNTFR, CNTFR-AS1, CNTLN, CNTN1, CNTN2, CNTN4, CNTN5,
CNTNAP1, CNTNAP2, CNTNAP3B, CNTNAP5, CNTNAP5-DT, CNTRL, CNTROB, COA1, COA3, COA4, COA5, COA6, COA6-AS1, COA7, COA8, COASY, COBL, COBLL1, COCH, COG1, COG2, COG3, COG4, COG5, COG6,
COG7, COG8, COIL, COL11A1, COL11A2, COL12A1, COL13A1, COL14A1, COL15A1, COL16A1, COL17A1, COL18A1, COL18A1-AS2, COL19A1, COL1A1, COL1A2, COL20A1, COL21A1, COL22A1, COL23A1, COL25A1, COL25A1-DT, COL26A1, COL27A1, COL28A1,
COL2A1, COL4A1, COL4A2, COL4A2-AS1, COL4A2-AS2, COL4A3, COL4A4, COL4A5, COL4A6, COL5A1, COL5A3, COL6A1, COL6A2, COL6A3, COL6A4P1, COL7A1, COL8A1, COL8A2, COL9A1, COL9A2, COL9A3, COLCA1, COLEC11, COLEC12, COLGALT1,
COLQ, COMMD1, COMMD10, COMMD2, COMMD3, COMMD3-BMI1, COMMD4, COMMD5, COMMD5P1, COMMD6, COMMD7, COMMD8, COMMD9, COMP, COMT, COMTD1, COP1, COPA, COPB1, COPB2, COPB2-DT, COPE, COPG1, COPG2, COPRS,
COPS2, COPS3, COPS4, COPS5, COPS6, COPS7A, COPS7B, COPS8, COPS8-DT, COPS9, COPZ1, COPZ2, COQ10A, COQ10B, COQ2, COQ3, COQ4, COQ5, COQ6, COQ7, COQ7-DT, COQ8A, COQ8B, COQ9, CORIN,
CORO1A, CORO1B, CORO1C, CORO2A, CORO2B, CORO6, CORO7, CORO7-PAM16, COSMOC, COTL1, COX10, COX10-DT, COX11, COX14, COX15, COX16, COX17, COX18, COX19, COX20, COX4I1, COX4I2, COX5A, COX5B, COX6A1,
COX6B1, COX6B2, COX6C, COX6CP18, COX7A1, COX7A2, COX7A2L, COX7B, COX7C, COX8A, COX8CP1, COXFA4, COXFA4L2, COXFA4L3, CP, CPA1, CPA3, CPA6, CPAMD8, CPAP, CPB2-AS1, CPD, CPE, CPEB1, CPEB1-AS1,
CPEB2, CPEB2-DT, CPEB3, CPEB4, CPED1, CPLANE1, CPLANE2, CPLX1, CPLX2, CPLX3, CPM, CPNE1, CPNE2, CPNE3, CPNE4, CPNE5, CPNE7, CPNE8, CPNE9, CPOX, CPPED1, CPQ, CPS1, CPSF1, CPSF1P1,
CPSF2, CPSF3, CPSF4, CPSF4L, CPSF6, CPSF7, CPT1A, CPT1C, CPT2, CPTP, CPVL, CPZ, CR1, CR1L, CR2, CRABP1, CRABP2, CRACD, CRACDL, CRACR2A, CRACR2B, CRADD, CRAMP1, CRAT, CRB2,
CRB3, CRB3P1, CRBN, CRCP, CRCT1, CREB1, CREB3, CREB3L1, CREB3L2, CREB3L2-AS1, CREB3L3, CREB3L4, CREB5, CREBBP, CREBL2, CREBRF, CREBZF, CREG1, CREG2, CRELD1, CRELD2, CREM, CRHR1, CRHR2, CRIM1,
CRIM1-DT, CRIP1, CRIP2, CRIPT, CRIPTO, CRISP2, CRISPLD1, CRISPLD2, CRK, CRKL, CRLF1, CRLF3, CRLS1, CRMP1, CRNKL1, CROCC, CROCC2, CROCCP2, CROCCP3, CROT, CRPPA, CRPPA-AS1, CRTAC1, CRTAP, CRTC1,
CRTC2, CRTC3, CRTC3-AS1, CRY1, CRY2, CRYAB, CRYBA2, CRYBB1, CRYBB2P1, CRYBG1, CRYBG2, CRYBG3, CRYGB, CRYGD, CRYGEP, CRYGN, CRYL1, CRYM, CRYZ, CRYZL1, CRYZL2P, CRYZL2P-SEC16B, CS, CSAD, CSAG4,
CSE1L, CSE1L-DT, CSF1, CSF2RB, CSF3, CSF3R, CSGALNACT1, CSGALNACT2, CSGALNACT2-DT, CSH2, CSHL1, CSK, CSKMT, CSMD1, CSMD2, CSMD3, CSNK1A1, CSNK1A1L, CSNK1A1P1, CSNK1D, CSNK1E, CSNK1G1, CSNK1G2, CSNK1G2-AS1, CSNK1G3,
CSNK2A1, CSNK2A2, CSNK2B, CSPG4, CSPG5, CSPP1, CSRNP1, CSRNP2, CSRNP3, CSRP1, CSRP1-AS1, CSRP2, CST2, CST3, CST6, CST7, CST9, CSTB, CSTF1, CSTF2, CSTF2T, CSTF3, CSTF3-DT, CSTPP1, CT45A10,
CT55, CT62, CT66, CT70, CT75, CTAGE12P, CTAGE7P, CTB-30L5.1, CTBP1, CTBP1-AS, CTBP1-DT, CTBP2, CTBP2P7, CTBS, CTC1, CTCF, CTCFL, CTDNEP1, CTDP1, CTDP1-DT, CTDSP1, CTDSP2, CTDSPL, CTDSPL2, CTF1,
CTH, CTHRC1, CTIF, CTNNA1, CTNNA1-AS1, CTNNA2, CTNNAL1, CTNNB1, CTNNBIP1, CTNNBL1, CTNND1, CTNND2, CTNS, CTPS1, CTPS2, CTR9, CTRC, CTSA, CTSB, CTSC, CTSD, CTSF, CTSH, CTSL, CTSL3P,
CTSO, CTSV, CTSZ, CTTN, CTTNBP2, CTTNBP2NL, CTU1, CTU2, CTXN1, CTXN3, CUBN, CUEDC1, CUEDC2, CUL1, CUL2, CUL3, CUL4A, CUL4B, CUL5, CUL7, CUL9, CUTA, CUTALP, CUTC, CUX1,
CUX2, CWC15, CWC22, CWC25, CWC27, CWF19L1, CWH43, CX3CR1, CXADR, CXCL1, CXCL11, CXCL12, CXCL16, CXCL2, CXCL3, CXCL5, CXCL6, CXCR4, CXCR5, CXCR6, CXorf38, CXorf58, CXorf65, CXXC1, CXXC4,
CXXC4-AS1, CXXC5, CXXC5-AS1, CYB561, CYB561A3, CYB561D1, CYB561D2, CYB5A, CYB5B, CYB5D1, CYB5D2, CYB5R1, CYB5R2, CYB5R3, CYB5R4, CYB5R5, CYBA, CYBC1, CYBRD1, CYC1, CYCS, CYFIP1, CYFIP2, CYGB, CYKILR,
CYLD, CYLD-AS2, CYMP, CYP17A1, CYP17A1-AS1, CYP1A1, CYP1B1, CYP1B1-AS1, CYP20A1, CYP21A2, CYP24A1, CYP26A1, CYP26B1, CYP27A1, CYP27B1, CYP27C1, CYP2AB1P, CYP2B6, CYP2D8P, CYP2E1, CYP2J2, CYP2R1, CYP2S1, CYP2T3P, CYP2U1,
CYP2U1-AS1, CYP2W1, CYP39A1, CYP3A43, CYP3A7, CYP3A7-CYP3A51P, CYP46A1, CYP4A27P, CYP4B1, CYP4F11, CYP4F12, CYP4F2, CYP4F22, CYP4F3, CYP4F33P, CYP4F36P, CYP4F8, CYP4V2, CYP51A1, CYP51A1-AS1, CYP7B1, CYP8B1, CYREN, CYRIA, CYRIB,
CYS1, CYSRT1, CYSTM1, CYTH1, CYTH2, CYTH3, CYTH4, CYTL1, CYTOR, CYYR1, CZIB, CZIB-DT, D2HGDH, DAAM1, DAAM2, DAAM2-AS1, DAB1, DAB2, DAB2IP, DACT1, DACT2, DACT3, DACT3-AS1, DAD1, DAG1,
DAGLA, DAGLB, DALRD3, DANCR, DAND5, DANT2, DAO, DAP, DAP-DT, DAP3, DAPK1, DAPK2, DAPK3, DARS1, DARS1-AS1, DARS2, DAXX, DAZAP1, DAZAP2, DAZL, DBF4, DBF4B, DBI, DBIL5P, DBN1,
DBNDD1, DBNDD2, DBNL, DBP, DBT, DCAF1, DCAF11, DCAF12, DCAF13, DCAF15, DCAF16, DCAF17, DCAF4, DCAF4L1, DCAF5, DCAF6, DCAF7, DCAF8, DCAF8-DT, DCAKD, DCBLD1, DCBLD2, DCD, DCDC1, DCDC2,
DCDC2C, DCHS1, DCHS2, DCK, DCLK1, DCLK2, DCLRE1A, DCLRE1B, DCLRE1C, DCP1A, DCP1B, DCP2, DCPH1, DCPS, DCST2, DCT, DCTD, DCTN1, DCTN2, DCTN3, DCTN4, DCTN5, DCTN6, DCTN6-DT, DCTPP1,
DCUN1D1, DCUN1D2, DCUN1D3, DCUN1D4, DCUN1D5, DCXR, DCXR-DT, DDA1, DDAH1, DDAH2, DDB1, DDB2, DDC, DDHD1, DDHD1-DT, DDHD2, DDI2, DDIAS, DDIT3, DDIT4, DDIT4-AS1, DDN, DDN-AS1, DDO, DDOST,
DDR1, DDRGK1, DDX1, DDX10, DDX11, DDX11-AS1, DDX11L17, DDX11L5, DDX17, DDX18, DDX18P1, DDX19A, DDX19A-DT, DDX19B, DDX21, DDX23, DDX24, DDX25, DDX27, DDX28, DDX31, DDX39A, DDX39B, DDX39B-AS1, DDX3X,
DDX3Y, DDX41, DDX42, DDX43, DDX43P3, DDX46, DDX47, DDX49, DDX5, DDX50, DDX51, DDX52, DDX54, DDX55, DDX56, DDX59, DDX59-AS1, DDX6, DDX60L, DEAF1, DECR1, DECR2, DEDD, DEDD2, DEF6,
DEF8, DEFA9P, DEFB124, DEFB132, DEGS1, DEGS2, DEK, DELE1, DEMA1, DENND10, DENND11, DENND1A, DENND1B, DENND1C, DENND2A, DENND2B, DENND2C, DENND2D, DENND3, DENND3-AS1, DENND4A, DENND4B, DENND4C, DENND5A, DENND5B,
DENND5B-AS1, DENND6A, DENND6A-DT, DENND6B, DENR, DEPDC1, DEPDC1-AS1, DEPDC1B, DEPDC4, DEPDC5, DEPDC7, DEPP1, DEPTOR, DERA, DERL1, DERL2, DERL3, DES, DESI1, DESI2, DET1, DEXI, DFFA, DFFB, DGAT1,
DGAT2, DGAT2-DT, DGAT2L6, DGCR2, DGCR5-1, DGCR6L, DGCR8, DGKA, DGKD, DGKE, DGKG, DGKH, DGKI, DGKQ, DGKZ, DGLUCY, DGUOK, DGUOK-AS1, DHCR24, DHCR7, DHCR7-DT, DHDDS, DHDH, DHFR, DHFR2,
DHH, DHH-AS1, DHODH, DHPS, DHRS1, DHRS11, DHRS12, DHRS13, DHRS2, DHRS3, DHRS4, DHRS4-AS1, DHRS4L1, DHRS4L2, DHRS7, DHRS7B, DHTKD1, DHX15, DHX16, DHX29, DHX30, DHX32, DHX33, DHX34, DHX35,
DHX36, DHX37, DHX38, DHX40, DHX57, DHX58, DHX8, DHX9, DIABLO, DIAPH1, DIAPH1-AS1, DIAPH3, DICER1, DICER1-AS1, DIDO1, DIMT1, DIO1, DIO3, DIO3OS, DIP2A, DIP2B, DIP2C, DIPK1A, DIPK1B, DIPK1C,
DIPK2A, DIRAS1, DIRAS2, DIRAS3, DIRC3, DIS3, DIS3L, DIS3L-AS1, DIS3L2, DISC1, DISP2, DISP3, DIXDC1, DKC1, DKFZP434A062, DKK1, DKK2, DKK3, DKKL1, DLAT, DLC1, DLD, DLEC1, DLEU2, DLG1,
DLG1-AS1, DLG2, DLG3, DLG4, DLG5, DLGAP1, DLGAP1-AS6, DLGAP3, DLGAP4, DLGAP4-AS1, DLGAP5, DLK1, DLK2, DLL1, DLL3, DLL4, DLST, DLX1, DLX2, DLX2-DT, DLX3, DLX4, DLX5, DLX6, DMAC2,
DMAC2L, DMAP1, DMBX1, DMC1, DMD, DMGDH, DMKN, DMP1-AS1, DMPK, DMRT1, DMRT2, DMRT3, DMRTA1, DMRTC2, DMTF1, DMTF1-AS1, DMTN, DMWD, DMXL1, DMXL2, DNA2, DNAAF1, DNAAF10, DNAAF11, DNAAF19,
DNAAF2, DNAAF3, DNAAF3-AS1, DNAAF4, DNAAF4-CCPG1, DNAAF5, DNAAF6, DNAAF8, DNAAF9, DNAH1, DNAH10, DNAH11, DNAH12, DNAH14, DNAH17, DNAH2, DNAH3, DNAH7, DNAH8, DNAH9, DNAI1, DNAI3, DNAI4, DNAI7, DNAJA1,
DNAJA2, DNAJA2-DT, DNAJA3, DNAJA4, DNAJA4-DT, DNAJB1, DNAJB11, DNAJB12, DNAJB13, DNAJB14, DNAJB2, DNAJB3, DNAJB4, DNAJB5, DNAJB5-DT, DNAJB6, DNAJB9, DNAJC1, DNAJC10, DNAJC11, DNAJC13, DNAJC14, DNAJC15, DNAJC16, DNAJC17,
DNAJC18, DNAJC19, DNAJC2, DNAJC21, DNAJC22, DNAJC24, DNAJC25, DNAJC25-GNG10, DNAJC27, DNAJC27-AS1, DNAJC28, DNAJC3, DNAJC3-DT, DNAJC30, DNAJC4, DNAJC5, DNAJC5B, DNAJC6, DNAJC7, DNAJC8, DNAJC9, DNAJC9-AS1, DNAL1, DNAL4, DNALI1,
DNASE1, DNASE1L1, DNASE1L2, DNASE1L3, DNER, DNHD1, DNLZ, DNM1, DNM1L, DNM1P46, DNM2, DNM3, DNMBP, DNMT1, DNMT3A, DNMT3B, DNPEP, DNPEP-AS1, DNPH1, DNTTIP1, DNTTIP2, DOC2A, DOC2B, DOCK1, DOCK10,
DOCK11, DOCK11P1, DOCK2, DOCK3, DOCK4, DOCK4-AS1, DOCK5, DOCK6, DOCK7, DOCK7-DT, DOCK8, DOCK9, DOHH, DOK1, DOK2, DOK3, DOK4, DOK6, DOK7, DOLK, DOLPP1, DONSON, DOP1A, DOP1B, DORIP1,
DOT1L, DPAGT1, DPCD, DPEP1, DPEP2, DPF1, DPF2, DPF3, DPH1, DPH2, DPH3, DPH3P2, DPH5, DPH5-DT, DPH6, DPH6-DT, DPH7, DPM1, DPM2, DPM3, DPP10, DPP10-AS1, DPP3, DPP4, DPP6,
DPP7, DPP8, DPP9, DPP9-AS1, DPPA5, DPY19L1, DPY19L2, DPY19L2P1, DPY19L2P2, DPY19L2P3, DPY19L2P4, DPY19L2P5, DPY19L3, DPY19L3-DT, DPY19L4, DPY30, DPYD, DPYS, DPYSL2, DPYSL3, DPYSL4, DPYSL5, DQX1, DR1, DRAM1

Factor: ZBTB7A (zinc finger and BTB domain containing 7A)
